Structure: embryonic lateral cord
Species: Drosophila melanogaster
Database: Alliance of Genome Resources curated wild-type expression
Description: Set of progenitors in the embryo that produces the ventral nerve cord components of one side of the organism, excluding unpaired cells of the midline.
Identifier: FBbt:00005672
Parent terms: is a multicellular structure; part of embryonic ventral nerve cord

Genes expressed here (42):
- Argk1 (Arginine kinase 1): (embryonic stage 12, RNA in situ); (embryonic stage 11, RNA in situ)
- asp (abnormal spindle): (embryonic stage 12, RNA in situ); (embryonic stage 11, RNA in situ)
- AstA (Allatostatin A): (embryonic stage 14, RNA in situ); (embryonic stage 15, RNA in situ); 2 more
- Br140 (Bromodomain-containing protein, 140kD): (embryonic stage 13, RNA in situ); (embryonic stage 15, RNA in situ); 2 more
- Btk (Bruton tyrosine kinase): (embryonic stage 16, RNA in situ); (embryonic stage 15, RNA in situ); 2 more
- bumpel (brother of rumpel): (embryonic stage 13, RNA in situ); (embryonic stage 16, RNA in situ); 2 more
- Cap-D2 (CAP-D2 condensin subunit): (embryonic stage 14, RNA in situ); (embryonic stage 13, RNA in situ); 2 more
- CG32204 (uncharacterized protein): (embryonic stage 15, RNA in situ); (embryonic stage 13, RNA in situ); 2 more
- CG5149 (uncharacterized protein): (embryonic stage 13, RNA in situ); (embryonic stage 15, RNA in situ); 2 more
- CG6225 (uncharacterized protein): (embryonic stage 14, RNA in situ); (embryonic stage 16, RNA in situ); 2 more
- dbo (diablo): (embryonic stage 13, RNA in situ); (embryonic stage 14, RNA in situ); 2 more
- Dr (Drop): (embryonic stage 14, RNA in situ); (embryonic stage 15, RNA in situ); 4 more
- en (engrailed): (embryonic stage 11, RNA in situ); (embryonic stage 12, RNA in situ)
- Ets65A (Ets at 65A): (embryonic stage 13, RNA in situ); (embryonic stage 16, RNA in situ); 2 more
- fuss (fussel): (embryonic stage 14, RNA in situ); (embryonic stage 15, RNA in situ); 2 more
- Gs2 (Glutamine synthetase 2): (embryonic stage 14, RNA in situ); (embryonic stage 13, RNA in situ); 2 more
- l(1)sc (lethal of scute): (embryonic stage 12, RNA in situ); (embryonic stage 11, RNA in situ)
- Lmx1a (LIM homeobox transcription factor 1 alpha): (embryonic stage 11, RNA in situ); (embryonic stage 13, RNA in situ); 4 more
- mago (mago nashi): (embryonic stage 13, RNA in situ); (embryonic stage 16, RNA in situ); 2 more
- Mcm2 (Minichromosome maintenance 2): (embryonic stage 16, RNA in situ); (embryonic stage 14, RNA in situ); 2 more
- mew (multiple edematous wings): (embryonic stage 12, RNA in situ); (embryonic stage 11, RNA in situ)
- mirr (mirror): (embryonic stage 13, RNA in situ); (embryonic stage 15, RNA in situ); 2 more
- moody (moody): (embryonic stage 14, RNA in situ); (embryonic stage 16, RNA in situ); 2 more
- naz (nazgul): (embryonic stage 15, RNA in situ); (embryonic stage 14, RNA in situ); 2 more
- Nep4 (Neprilysin 4): (embryonic stage 14, RNA in situ); (embryonic stage 15, RNA in situ); 2 more
- Nepl15 (Neprilysin-like 15): (embryonic stage 13, RNA in situ); (embryonic stage 16, RNA in situ); 2 more
- Nos (Nitric oxide synthase): (embryonic stage 13, RNA in situ); (embryonic stage 15, RNA in situ); 2 more
- NPFR (Neuropeptide F receptor): (embryonic stage 14, RNA in situ); (embryonic stage 13, RNA in situ); 2 more
- Orc4 (Origin recognition complex subunit 4): (embryonic stage 11, RNA in situ); (embryonic stage 12, RNA in situ)
- pita (pita): (embryonic stage 13, RNA in situ); (embryonic stage 15, RNA in situ); 2 more
- PpD5 (Protein phosphatase D5): (embryonic stage 15, RNA in situ); (embryonic stage 14, RNA in situ); 2 more
- rux (roughex): (embryonic stage 15, RNA in situ); (embryonic stage 16, RNA in situ); 2 more
- Scr (Sex combs reduced): (embryonic stage 14, RNA in situ); (embryonic stage 15, RNA in situ); 2 more
- sn (singed): (embryonic stage 15, RNA in situ); (embryonic stage 11, RNA in situ); 4 more
- sog (short gastrulation): (embryonic stage 11, RNA in situ); (embryonic stage 12, RNA in situ)
- Su(H) (Suppressor of Hairless): (embryonic stage 12, RNA in situ); (embryonic stage 11, RNA in situ)
- Sulf1 (Sulfated): (embryonic stage 12, RNA in situ); (embryonic stage 11, RNA in situ)
- tim (timeless): (embryonic stage 13, RNA in situ); (embryonic stage 14, RNA in situ); 2 more
- toy (twin of eyeless): (embryonic stage 13, RNA in situ); (embryonic stage 16, RNA in situ); 2 more
- Trax (Translin associated factor X): (embryonic stage 11, RNA in situ); (embryonic stage 12, RNA in situ)
- trol (terribly reduced optic lobes): (embryonic stage 15, RNA in situ); (embryonic stage 16, RNA in situ); 2 more
- Usp5 (Ubiquitin specific protease 5): (embryonic stage 15, RNA in situ); (embryonic stage 11, RNA in situ); 4 more
